Relations of Homo sapiens COL4A1 in MSigDB transcription factor motif sets, through Pathway Commons

COL4A1 has its expression controlled by CBFA2T2; CBFA2T3; IRF1; IRF8; RUNX1.